# micturition

Organism: Gallus gallus
Source: Gene Ontology annotations
Aspect: biological process
Evidence codes: IEA electronic annotation

The regulation of body fluids process in which parasympathetic nerves stimulate the bladder wall muscle to contract and expel urine from the body.

Genes annotated directly (1):
- KCNMA1 (potassium calcium-activated channel subfamily M alpha 1): involved in, IEA

Further genes annotated to more specific terms (2):
CHRNA3, CHRNB4

Identifier: GO:0060073
Synonyms: urination; urine voiding
Parent terms: is a renal system process; is a excretion
Child terms with annotated genes: synaptic transmission involved in micturition (2)
